Organism: Dictyostelium discoideum
Source: Gene Ontology annotations
Aspect: biological process
Evidence codes: IBA biological aspect of ancestor; IDA direct assay; IEA electronic annotation; IMP mutant phenotype; ISS sequence or structural similarity

Genes annotated directly (4):
- dstB (signal transducer and activator of transcription family protein): acts upstream of or within, IMP PMID:14701681
- ku70 (ATP-dependent DNA helicase): acts upstream of or within, ISS PMID:16112620; ISS PMID:16243037
- DDB_G0287317 (hypothetical protein): involved in, IDA (has input spiA; has input srfA; has input sigF; has input cotC; has input DDB_G0286055) PMID:29704004
- rcdK (NDT80/PhoG-like protein): acts upstream of or within, IMP (has input ecmA) PMID:22811266 | involved in, IBA

Genes annotated directly: involved in, IBA (10):
DDB_G0268280, DDB_G0269826, DDB_G0279347, DDB_G0287951, DDB_G0288227, DDB_G0291798, DDB_G0292186, DDB_G0293934, dyrk1, gflC

Genes annotated directly: involved in, IEA (14):
med6, taf9, med20, med31, DDB_G0289573, DDB_G0289893, gtf2b, DDB_G0288991, med27, DDB_G0279321, DDB_G0292000, DDB_G0282425, taf6, DDB_G0280079

Further genes annotated to more specific terms (76):
bdp1 cdc73 cdk9-1 cdk9-2 cinD-1 cinD-2 cycC cycK DDB_G0267556 DDB_G0267968 DDB_G0268102 DDB_G0268502 DDB_G0269810 DDB_G0269936 DDB_G0270054 DDB_G0271052 DDB_G0272534 DDB_G0273231 DDB_G0273679 DDB_G0275335 DDB_G0276125 DDB_G0276677 DDB_G0277197 DDB_G0277687 DDB_G0278209
DDB_G0278487 DDB_G0279979 DDB_G0280119 DDB_G0281251 DDB_G0282187 DDB_G0283357 DDB_G0283749 DDB_G0283797 DDB_G0285031 DDB_G0285205 DDB_G0285635 DDB_G0285875 DDB_G0286539 DDB_G0288087 DDB_G0289861 DDB_G0290989 DDB_G0291432 DDB_G0293544 dhx33 gcn5 gtaQ gtaT gtaX gtf2f1 isw
med1 med10 med16 med18 med19 med22 med24 med25 med7 mip1-1 mip1-2 mybA mybAA mybD mybF mybQ nfyB psmC6 pwp1 spt5 srfA srfB srfC srfD utp15
wdr75

GO term: positive regulation of DNA-templated transcription
Any process that activates or increases the frequency, rate or extent of cellular DNA-templated transcription.
Identifier: GO:0045893
Synonyms: positive regulation of cellular transcription, DNA-dependent; positive regulation of transcription, DNA-dependent; positive regulation of transcription, DNA-templated; up regulation of transcription, DNA-dependent; up-regulation of transcription, DNA-dependent; upregulation of transcription, DNA-dependent
Parent terms: is a regulation of DNA-templated transcription; is a positive regulation of RNA biosynthetic process
Regulates: positively regulates DNA-templated transcription
Child terms with annotated genes: positive regulation of DNA-templated transcription, elongation (6); positive regulation of transcription by RNA polymerase I (5); positive regulation of transcription by RNA polymerase II (67); positive regulation of transcription by RNA polymerase III (4); positive regulation of DNA-templated transcription initiation (7)
